Organism: Caenorhabditis elegans
Source: WormEnrichr library GO Biological Process GeneRIF Predicted zscore
Set type: genes predicted for the term from their co-expression with genes already linked to it

Genes (200):
let-99, apr-1, rpb-3, lex-1, W06B4.1, wdr-5.3, dut-1, mes-4, ced-9, hpo-40, pig-1, Y24F12A.1, npp-19, scc-1, mre-11, F23D12.2, C50B6.3, klp-19, pash-1, lin-54, B0205.9, sumv-1, mes-1, cdt-2, hcp-2,
dna-2, crml-1, ergo-1, mcm-7, rmh-1, rad-51, meg-2, lin-35, gld-3, zwl-1, mcm-6, spd-2, gsox-1, Y14H12B.2, mcm-10, nasp-2, him-1, dscc-1, usip-1, brf-1, npp-14, W03C9.2, pold-1, F52B5.2, mcm-2,
F31F6.2, deps-1, ari-1.4, gpd-1, F33E11.3, tbc-2, pgap-1, eri-1, dsh-2, H04D03.2, F26G1.1, mbtr-1, mut-7, set-21, sep-1, sin-3, duo-3, tim-1, ints-7, zen-4, dnsn-1, pqn-59, aptf-3, hcp-6, rnr-1,
ubr-5, K12D12.5, T16G12.6, mig-5, snpc-4, nop-1, zyg-9, wee-1.3, vrk-1, memi-1, citk-2, set-24, meg-4, F40F8.11, efl-1, nefr-1, npp-3, gla-3, cyk-4, spd-5, bath-42, puf-5, F10E9.3, trcs-2, dsb-2,
memi-2, C08F8.3, gon-4, glp-1, glh-3, ulp-2, Y48G1C.8, pcn-1, mcm-4, sun-1, oops-1, imb-2, ced-3, nmy-2, egg-3, msh-6, npp-10, rsa-2, rga-3, T05F1.2, rcor-1, ythc-2, ubq-1, lotr-1, cdc-25.1,
mip-1, snpc-1.2, wago-1, lem-4, T07C4.3, smc-4, npp-5, wapl-1, rif-1.1, hcp-1, hcp-4, C50F2.2, cpb-3, drp-1, tbb-1, ntl-2.2, nos-1, orc-5, T19H12.2, F41G3.6, npp-8, ifet-1, F46B6.5, C27D9.1, orc-1,
smgl-2, C49F5.6, srgp-1, Y43E12A.3, Y53F4B.9, plk-1, smc-6, hsr-9, patr-1, swsn-2.2, T24D1.2, klc-1, msh-2, F56C9.6, ccep-97, cdk-1, drsh-1, mip-2, R09A8.2, zif-1, hcf-1, npp-21, orc-4, hira-1, K09E3.7,
athp-1, top-2, K02F6.7, ani-1, ctf-4, puf-7, meg-3, him-17, ect-2, apc-1, zyg-12, isw-1, mex-1, samp-1, mex-5, cku-70, act-2, spt-16, icp-1, hrde-1, pole-1, nemp-1, npp-15, mcm-3, D1044.6

Set: spindle assembly (GO:0051225)
